regulation of extracellular matrix organization
Danio rerio, Gene Ontology annotations

Any process that modulates the frequency, rate or extent of extracellular matrix organization.

Identifier: GO:1903053
Synonyms: regulation of extracellular matrix organisation
Parent terms: is a regulation of cellular component organization
Regulates: regulates extracellular matrix organization
Child terms with annotated genes: regulation of extracellular matrix constituent secretion (2); regulation of extracellular matrix disassembly (3); regulation of basement membrane organization (2); regulation of extracellular matrix assembly (2); positive regulation of extracellular matrix organization (3); regulation of collagen fibril organization (1)
Aspect: biological process
Evidence codes: IMP mutant phenotype

Genes annotated directly (2):
- abcc6a (ATP binding cassette subfamily C member 6a): acts upstream of or within, IMP PMID:33383974
- comp (cartilage oligomeric matrix protein): acts upstream of or within, IMP PMID:36452329

Further genes annotated to more specific terms (10):
- adamtsl4 (ADAMTS like 4)
- cemip2 (cell migration inducing hyaluronidase 2)
- colgalt1b (collagen beta(1-O)galactosyltransferase 1b)
- creb3l2 (cAMP responsive element binding protein 3 like 2)
- ddr2a (discoidin domain receptor tyrosine kinase 2a)
- ddr2b (discoidin domain receptor tyrosine kinase 2b)
- ddr2l (discoidin domain receptor family, member 2, like)
- ier3ip1 (immediate early response 3 interacting protein 1)
- lama5 (laminin subunit alpha 5)
- mpzl2b (myelin protein zero-like 2b)
